Organism: Homo sapiens
Source: Harmonizome dataset NURSA Protein Complexes
Set type: protein complex
Association: protein-protein complex associations by identification of protein in complex recovered using IP-MS
Measurement: protein complex by immuno-precipitation followed by mass spectrometry

Genes (297):
ACTB, ACTC1, ACTG2, ACTL6A, AHNAK, ALX1, ANKHD1-EIF4EBP3, ANLN, ANXA2, API5, ARFGEF1, ARFGEF2, ARHGEF2, ARID1B, ARID2, ATAD5, ATF7IP, ATR, AURKB, B3GLCT, BCL7C, BCORL1, BICRAL, BLM, BPTF,
C4B, CCAR2, CCDC9, CCNT1, CCT2, CCT3, CCT6A, CCT7, CDC5L, CHD3, CHD4, CHERP, CHTF18, CKAP5, CLASP1, CLASP2, CNOT1, CNOT3, COIL, DDB1, DDIT4, DDX17, DDX19A, DDX21, DDX23,
DDX24, DDX39A, DDX3X, DDX46, DDX5, DDX52, DDX56, DHX15, DIAPH1, DMAP1, DNM2, DSP, ECT2, EEF1A1, EEF1A2, EEF2, EFCAB7, EFTUD2, EHMT2, EIF2S1, EIF3CL, EIF4A2, EIF4A3, EIF4G1, EIF5B,
ELF2, ELOA, EPRS1, ERCC5, FANCI, FEN1, FHOD1, FIP1L1, GCN1, GEMIN5, GTF2I, GTF2IRD1, GTF3C1, GTF3C2, GTF3C4, GTF3C5, GTSE1, H2AC7, HCFC1, HDAC1, HDAC2, HDLBP, HEATR1, HEATR5A, HELLS,
HIRA, HLTF, HNRNPK, HNRNPLL, HNRNPM, HNRNPU, HNRNPUL2, HRNR, HSP90AA1, HSP90AB1, HSPA1B, HSPA1L, HSPA2, HSPA5, HSPA6, HSPA8, HSPB1, HSPD1, INO80, INTS1, IQCE, IQGAP1, IRF2BP2, KDM1A, KHDRBS1,
KIAA1958, KIF11, KIF13B, KIF22, KIF23, KIF2C, KIFC1, KMT2A, KPNA1, LAS1L, LMNA, LOC100130100, LOC341378, LRRC1, MAD1L1, MAGED2, MAPRE1, MATR3, MED1, MIDEAS, MKI67, MLH1, MSH2, MSH6, MTA1,
MTA2, MTHFD1, MYCBP, NACC1, NAT10, NCAPD3, NFRKB, NOLC1, NONO, NOP56, NOP58, NPAT, NPM1, NUMA1, NUP153, NUP205, NUP214, NUP43, PAPSS2, PARP1, PBRM1, PCBP1, PCBP2, PDCD4, PDCD6IP,
PELP1, PHF8, PIAS2, PKM, PNO1, POLDIP3, POLR1A, POLR1G, POLR2E, POP1, PRPF31, PRPF40A, PRPF6, PRPF8, PSME3, PTBP1, PUF60, PYCR1, PYCR2, RABEP2, RABGEF1, RACGAP1, RAD50, RANBP2, RAVER1,
RBBP5, RBM25, RBM39, RFC1, RFC2, RFC3, RFC4, RFC5, RFX1, RFX5, RIF1, RPA2, RPIA, RPRD2, RPS27A, RRM2, RRN3, RRP12, RRP1B, RTF1, RUVBL1, RUVBL2, RXRB, SARS2, SART1,
SART3, SCAF4, SCAF8, SEPTIN2, SEPTIN9, SFPQ, SH2B1, SLC6A13, SMARCA2, SMARCA4, SMARCA5, SMARCB1, SMARCC1, SMARCC2, SMARCD1, SMARCD2, SMARCD3, SMARCE1, SMC3, SNRNP200, SNRPA1, SNRPB2, SNRPN, SP1, SPTBN1,
STAT3, SYDE1, SYMPK, TAF10, TAF5, TANC1, TARDBP, TBL1XR1, TBL3, TBX21, TCOF1, TICRR, TIMELESS, TLN1, TMPO, TOE1, TOP1, TOP2A, TOP2B, TOP3A, TOP3B, TOPBP1, TRIM28, TTK, TUBA1B,
TUBA1C, TUBA3E, TUBB, TUBB2A, TUBB4B, TUBB6, U2AF1, U2AF2, U2SURP, UBN2, USP1, UTP18, WAPL, WRNIP1, XPO1, XPO4, XRCC6, YEATS2, YWHAQ, ZBTB39, ZFC3H1, ZNF609

Gene list: BL1074 (AURKB)
